# HP_ABNORMAL_CIRCULATING_MONOCARBOXYLIC_ACID_CONCENTRATION

Organism: Homo sapiens
Source: MSigDB 2026.2.Hs, Human Phenotype Ontology

Abnormal circulating monocarboxylic acid concentration. Any deviation from the normal concentration of monocarboxylic acid in the blood circulation. []

Members (183):
NDUFAF6, COX10, COL7A1, NDUFAF1, PKHD1, UPB1, AP1S1, NDUFS8, COX18, MPV17, NUBPL, NDUFA11, NDUFAF8, MMP1, SLC25A20, PC, UQCRC2, MT-TK, PEX13, POLG, ABCD1, NDUFB11, SLC12A1, MYO5B, BCS1L,
NDUFAF5, NDUFS7, SEMA7A, NR1H4, PEX19, SDHB, DZIP1L, ALDH7A1, SLC2A2, NDUFV1, PEX16, SCO2, NDUFV2, ABCD3, BOLA3, SLC52A1, SCO1, REPS1, ACADS, NFU1, LDB3, PNPLA8, KCNJ1, BCAP31, SBDS,
LTC4S, MT-TE, NDUFA2, NEUROG3, PHYH, ALDH4A1, CTNS, GCDH, PEX6, PEX11B, HMGCL, CPT2, FOXRED1, PEX12, MT-TH, WDR83OS, MT-TI, ACADSB, KCNJ11, NADK2, SLC34A1, LAMB1, TRMU, TJP2, MBTPS1,
NDUFA6, TIMMDC1, HADHA, ABCB4, ATAD1, OBSCN, PEX14, UCP2, MT-TF, NDUFS1, MECP2, PITRM1, LDHA, MT-ND3, MT-TP, ACAD9, SLC22A5, TWNK, MT-ND2, HNF4A, MMACHC, AKT2, LMNA, SLC25A13, FDXR,
MT-TS2, HSD17B4, ACADM, DOLK, PDHX, ETHE1, NDUFAF3, NDUFB9, ACADVL, EHHADH, ATP8B1, PEX10, TALDO1, NDUFB10, MMAB, NDUFS6, LMBRD1, HNF1A, AIFM1, MT-ND1, VPS50, LIPT2, SLC25A26, MPC1, KIF12,
NDUFS3, LYRM7, ABCD4, UNC45A, LONP1, NDUFS4, NDUFA1, MT-TS1, TBXAS1, NDUFAF2, PEX5, NDUFS2, PDHA1, PEX26, EFL1, KARS1, SCP2, MCCC2, NDUFAF4, AP1B1, PLA2G4A, CCDC47, GATM, ACAD8, NDUFB3,
ALDH5A1, MLYCD, PEX7, MCCC1, ABCC8, ELFN1, PSKH1, DLD, PEX3, SLC10A1, ABCB11, GLYCTK, MT-TL1, HADH, TMEM126B, PEX1, COX6A2, DNM1L, PGM2L1, AKR1D1, IVD, ACAT2, COX16, HMGCS2, NDUFA9,
PPFIA3, VPS33B, MCEE, DNAJC21, PEX2, AMACR, TANGO2, SLC51B

Exact source: HP:0010996
